Proteins with Altered Expression in Prostate Cancer
Homo sapiens, Enrichr library Elsevier Pathway Collection

Set type: genes taking part in a curated pathway
Resource: http://www.transgene.ru/disease-pathways/

Genes (28):
TRPM8, AKT1, FOXM1, CAV1, BCL2, CDKN1B, TGFBR2, EGR1, FKBP5, ERBB2, RNASEL, PTEN, EZH2, ACP3, FASN, KLK3, ADAM9, SLC39A1, KLF6, BIRC5, HIF1A, CDH1, NKX3-1, NR3C1, PTGS2,
AR, USP2, ABCC1
